GO term: mitochondrial inner membrane
Species: Caenorhabditis elegans
Database: Gene Ontology annotations
Description: The inner, i.e. lumen-facing, lipid bilayer of the mitochondrial envelope. It is highly folded to form cristae.
Identifier: GO:0005743
Synonyms: inner mitochondrial membrane; inner mitochondrion membrane; mitochondrion inner membrane
Parent terms: is a organelle inner membrane; is a mitochondrial membrane
Child terms with annotated genes: extrinsic component of mitochondrial inner membrane (6); mitochondrial crista junction (1); inner mitochondrial membrane protein complex (34)
Aspect: cellular component
Evidence codes: EXP inferred from experiment; HDA high-throughput direct assay; IBA biological aspect of ancestor; IDA direct assay; IEA electronic annotation; ISS sequence or structural similarity; NAS non-traceable author statement

Genes annotated directly (12):
- phb-1 (Mitochondrial prohibitin complex protein 1): located in, IDA PMID:26092086; IEA
- slc-25A26 (Mitochondrial carrier protein PET8): is active in, IDA PMID:38361361; IBA | located in, IEA
- immt-2 (MICOS complex subunit MIC60-2): located in, IDA PMID:20578245; IEA
- phb-2 (Mitochondrial prohibitin complex protein 2): located in, EXP PMID:12794069; IDA PMID:26092086; IEA
- ctc-1: located in, NAS PMID:1551572; EXP PMID:18635357; IEA
- atad-3 (ATPase family AAA domain-containing protein 3): located in, EXP PMID:19888333; IEA
- haf-1 (HAlF transporter (PGP related)): located in, HDA PMID:20188671
- coq-3 (Ubiquinone biosynthesis O-methyltransferase, mitochondrial): located in, IEA; ISS PMID:11706003
- F20D6.11 (Rieske domain-containing protein): located in, ISS PMID:15764604
- ctc-2: located in, NAS PMID:1551572; ISS; IEA
- immt-1 (MICOS complex subunit MIC60-1): located in, IDA PMID:20578245; IEA
- mpc-1 (putative mitochondrial pyruvate carrier 1): is active in, IBA | located in, IEA; ISS

Genes annotated directly: is active in, IBA | located in, IEA (34):
- abtm-1 (ABC transmembrane type-1 domain-containing protein;Iron-sulfur clusters transporter ABCB7, mitochondrial)
- ant-1.1 (ADP/ATP translocase)
- ant-1.2 (ADP/ATP translocase)
- ant-1.3 (ADP/ATP translocase)
- ant-1.4 (ADP/ATP translocase)
- asb-1 (ATP synthase F(0) complex subunit B1, mitochondrial)
- asb-2 (ATP synthase F(0) complex subunit B2, mitochondrial)
- atp-5 (ATP synthase subunit d, mitochondrial)
- bcs-1 (Mitochondrial chaperone BCS1)
- C14C10.1 (Phosphate carrier protein, mitochondrial)
- C33F10.12 (Phosphate carrier protein, mitochondrial)
- C47E12.2 (ADP/ATP translocase)
- clk-1 (NADPH-dependent 3-demethoxyubiquinone 3-hydroxylase, mitochondrial)
- coa-3 (Cytochrome c oxidase assembly factor 3)
- coq-2 (4-hydroxybenzoate polyprenyltransferase, mitochondrial)
- cox-11 (Cytochrome c oxidase assembly protein COX11, mitochondrial)
- cox-4 (Cytochrome c oxidase subunit 4)
- cox-6C (Mitochondrial cytochrome c oxidase subunit VIc/VIIs domain-containing protein)
- dhod-1 (Dihydroorotate dehydrogenase (quinone), mitochondrial)
- F01G4.6 (Phosphate carrier protein, mitochondrial)
- F25B4.7 (ADP/ATP translocase)
- gas-1 (putative NADH dehydrogenase)
- hpo-18 (ATP synthase subunit epsilon, mitochondrial)
- let-721 (Electron transfer flavoprotein-ubiquinone oxidoreductase, mitochondrial)
- ndua-7 (NADH dehydrogenase)
- nduf-6 (putative NADH dehydrogenase)
- oxa-1 (Membrane insertase YidC/Oxa/ALB C-terminal domain-containing protein)
- R07E3.4 (ADP/ATP translocase)
- slc-25A10 (Mitochondrial dicarboxylate carrier)
- slc-25A18.1 (Mitochondrial glutamate carrier 1)
- slc-25A18.2 (SLC (SoLute Carrier) homolog)
- T05F1.8 (Phosphate carrier protein, mitochondrial)
- ucp-4 (UnCoupling Protein (mitochondrial substrate carrier))
- Y69A2AR.18 (F-ATPase gamma subunit)

Genes annotated directly: located in, IEA (87):
ZK1236.1, R07E4.3, ndua-12, tin-44, nuo-1, slc-25A21, dnj-21, sdha-2, psd-1, coq-6, ech-1.2, C16C10.1, mrps-16, B0035.18, mtg-1, ndua-2, mrps-2, ndua-8, F30F8.9, ncx-9, timm-17B.1, sft-1, nuo-6, immp-2, letm-1,
F56B3.11, F58F12.1, cyc-1, F45G2.8, ndua-5, tin-9.2, T09F3.2, isp-1, ZC262.5, acl-3, atp-6, C47G2.3, nduc-2, coq-5, ndub-11, cox-7C, timm-17B.2, coq-4, F28D9.4, ndub-10, Y111B2A.2, nduf-5, ndua-13, tin-13, ech-1.1,
tin-9.1, mrpl-4, nuo-3, immp-1, lpd-5, R04F11.2, atp-4, slc-25A51, ndub-3, nduv-2, ND2, W04C9.2, T02H6.11, eat-3, haf-6, mrpl-18, C14B9.10, F45H10.2, ND5, atp-2, dif-1, ndub-7, tin-10, ndub-5, F17E5.2,
nnt-1, atp-3, sco-1, acdh-12, T18D3.9, T27E9.2, R05D3.6, mrps-5, F54A3.5, C16A3.5, micu-3, scpl-4

Genes annotated directly: is active in, IBA (25):
- coa-1 (Cytochrome Oxidase Assembly subunits)
- cox-15 (EOG090X04TT)
- cox-18 (Cytochrome OXidase assembly protein)
- cox-5B (COX5B-domain-containing protein)
- cps-6 (Endonuclease G, mitochondrial)
- D2023.6 (ABC1 atypical kinase-like domain-containing protein)
- ddl-3 (TPR_REGION domain-containing protein)
- hpo-12 (Mitochondrial thiamine pyrophosphate carrier)
- hsp-60 (Chaperonin homolog Hsp-60, mitochondrial;Heat shock protein 60)
- hsp-75 (Histidine kinase/HSP90-like ATPase domain-containing protein)
- K11H12.8 (Growth hormone-inducible transmembrane protein;Ilv operon leader peptide;uncharacterized protein)
- nduf-2.2 (Complex I-49kD)
- noa-1 (G domain-containing protein)
- nuaf-3 (NADH dehydrogenase)
- pde-2 (putative 3',5'-cyclic phosphodiesterase pde-2)
- rom-5 (rhomboid protease)
- sfxn-1.2 (Sidoreflexin)
- sfxn-1.3 (Sideroflexin-1;Sidoreflexin)
- sfxn-1.4 (Sideroflexin-2;Sidoreflexin)
- sfxn-1.5 (Sidoreflexin)
- sfxn-2 (Sidoreflexin)
- ucr-11 (Cytochrome b-c1 complex subunit 10)
- W09G3.7 (Williams-Beuren syndrome chromosomal region 16 protein;uncharacterized protein)
- Y53F4B.14 (Protein PET100 homolog, mitochondrial;TPX2 domain-containing protein)
- Y56A3A.22 (DUF1279 domain-containing protein)

Genes annotated directly: located in, ISS; IEA (24):
mev-1 slc-25A37 ddp-1 spg-7 chch-3 sdhb-1 sdhd-1 crls-1 ND1 cchl-1 Y39B6A.34 mtp-18 K11H3.3 ctc-3 mcu-1 Y71F9B.2 ymel-1 sdha-1 micu-1 eral-1 atp-1 emre-1 CYTB F25B5.6

Genes annotated directly: located in, IEA; ISS (4):
cox-5A, cox-6A, mpc-2, ndub-2

Genes annotated directly: is active in, IBA | located in, ISS; IEA (5):
sfxn-5, misc-1, sfxn-1.1, K02F3.2, cox-16

Complexes and other annotated entities (1):
- Prohibitin complex: located in, IDA PMID:26092086

Further genes annotated to more specific terms (9):
- C34C12.8 (GrpE protein homolog, mitochondrial)
- coq-1 (All trans-polyprenyl-diphosphate synthase PDSS1)
- F52C9.3 (uncharacterized protein)
- moma-1 (MICOS complex subunit MIC27)
- R04F11.5 (Mitochondrial import inner membrane translocase subunit Tim29)
- romo-1 (Reactive oxygen species modulator 1)
- timm-23 (Mitochondrial import inner membrane translocase subunit TIM23)
- Y47C4A.1 (AAA_lid_3 domain-containing protein)
- Y94A7B.11 (Reactive oxygen species modulator 1)
